GO term: positive regulation of locomotion
Species: Gallus gallus
Database: Gene Ontology annotations
Description: Any process that activates or increases the frequency, rate or extent of locomotion of a cell or organism.
Identifier: GO:0040017
Synonyms: up regulation of locomotion; up-regulation of locomotion; upregulation of locomotion
Parent terms: is a regulation of locomotion; is a positive regulation of biological process
Regulates: positively regulates locomotion
Child terms with annotated genes: positive regulation of chemotaxis (53); positive regulation of locomotion involved in locomotory behavior (1); positive regulation of cell motility (285)
Aspect: biological process
Evidence codes: IEA electronic annotation; ISS sequence or structural similarity

Genes annotated directly (2):
- BMPR2 (bone morphogenetic protein receptor type 2): involved in, IEA
- BVES (blood vessel epicardial substance): involved in, IEA; ISS

Further genes annotated to more specific terms (292):
ANGPT4, PRKD1, SEMA3C, VEGFA, DDR2, SEMA3B, CXCR4, FERMT3, CASP8, HAS2, SEMA3D, SEMA6D, UBE2I, SHTN1, ITGB3, E1BRA4, HMOX1, FAM107A, LGALS3, CCL31, SEMA3E, ARHGEF39, STK39, TGFB3, FGF2,
MADCAM1, TRADD, MSTN, ANXA1, S100A11, CEMIP, RACK1, FLT4, VEGFC, FZD4, RHOJ, AGT, PDCD6, IGFBP5, NCKAP1L, PTRF, TGFB2, PDGFC, CPNE3, C1QTNF8, FGFBP1, PGF, LOC101750560, ROCK2, ACTN4,
DOCK4, ADAM9, XG, RAB11A, HGF, WNT5B, INSR, IQSEC1, PDCD10, ZC3H12A, EPB41L4B, PPM1F, CBLL1, PLCG1, BMP7, RAB40B, CTSH, WNK1, RAC1, EPHA1, PINK1, SEMA7A, EDN3, CAV1, NR4A3,
CAPN7, VIL1, SEMA6B, RHOC, MYOC, KDR, HRAS, AKT3, HIF1A, SLIT2, SRC, RIPOR1, ADAM10, CDH5, DAB2IP, LRRC15, HDAC9, DOCK7, FGR, TRIM32, VPS35, SEMA5B, NOTCH1, ADAM8, MYLK,
BCAR1, HBEGF, MTOR, TREM2, ETS1, PAK1, MYO1C, HSPB1, RIPOR2, LGMN, CFAP20, DDRGK1, ITGB1BP1, SEMA3G, P2RX4, ZNF703, PECAM1, MAZ, PLA2G7, NEDD9, EPHB2, JAM2, GAS6, EPHA4, CD99,
SMOC2, LOC107049953, FLT1, FGF1, CCR5, DAB2, ITGAV, CX3CL1, SDCBP, GPLD1, KIT, SEMA6C, CCLI8, GATA3, RLTPR, VEGFRKDRL, FERMT2, RELN, FGF10, SEMA3F, LAMB1, THBS1, RREB1, PIK3CG, TGFBR2,
IL16, NTN1, CREB3L4, ROR2, F7, HOMER3, MOSPD2, SOD2, F3, IGF1R, RAP2A, NTRK3, TRPV4, ATM, ATOH8, CYR61, SEMA3A, KIF20B, PLK2, GRB7, STK4, PDGFRB, COL1A1, DNM1L, PIK3CD,
PTK2, CD74, HSPA8, FADD, LGR6, ATVR1, FN1, IL12A, RIN2, CCDC25, ANO6, RAPGEF2, CCL29, NRP1, ADAMTS1, GATA2, HDAC7, BAG4, ITGB1, SMO, CSF1R, TWIST1, SH3RF2, EGF, ANGPTL3,
SACK1H, SIRT1, DOCK5, CDC42, CRKL, HSPA5, LAMC2, ITGA6, C1QBP, PDGFB, CEP43, FGF16, GREM1, SEMA3DL, FERMT1, SEMA6A, PRKCA, PODXL, NOS3, CCL30B, CMKLR1, PRDM14, TBX20, EDN2, SEMA5A,
ADRA2A, SWAP70, SEMA4D, ZNF609, ADAM17, STAT3, FBXO5, CFAP69, PRKCE, CCR2, CALR, PHPT1, BMP2, MCU, DOCK8, PDGFD, S100A14, CASS4, ENPP2, RARRES2, ARF6, SUN2, DAPK2, PLCG1L, SRPX2,
APP, EGFR, FER, FOXP1, DSCAM, GPNMB, CARMIL1, FUT4, SEMA4G, ABL1, TEK, IGF1, EPHA2, PLVAP, SPRY2, SCG2, ATP5B, PIK3C2A, LYVE1, BSG, VIM, P4HB, A0A8V0ZVA9, RET, PTPRC,
THY1, INFG, JCAD, MMP9, CCLL33, BMP4, PLCG2, PTK2B, SEMA4B, FGFR1, SOX9, A0A8V0ZGI1, ASCL2, A0A8V0XX09, GPER1, GPI, DMTN
